# Telocytes, Patellar tendon

Organism: Mus musculus
Source: singleCellBase
Tissue: Patellar tendon

Markers, PMID 31768046 (3):
- Thbs4 (thrombospondin 4)
- Fmod (fibromodulin)
- Tnmd (tenomodulin)

Papers: A Tppp3+Pdgfra+ tendon stem cell population contributes to regeneration and reveals a shared role for PDGF signalling in regeneration and fibrosis
